microRNA set: NFX1
Species: Homo sapiens
Database: miEAA, NPInter mature

microRNAs (51):
hsa-miR-17-3p, hsa-miR-20b-3p, hsa-miR-20a-3p, hsa-miR-148a-3p, hsa-miR-520a-3p, hsa-miR-875-3p, hsa-miR-515-3p, hsa-miR-106a-3p, hsa-miR-3666, hsa-miR-519a-3p, hsa-miR-520g-3p, hsa-miR-130b-3p, hsa-miR-152-3p, hsa-miR-301b-3p, hsa-miR-526b-3p, hsa-miR-96-3p, hsa-miR-148b-3p, hsa-miR-519e-3p, hsa-miR-1248, hsa-miR-520e-3p, hsa-miR-454-3p, hsa-miR-4295, hsa-miR-302b-3p, hsa-miR-1298-5p, hsa-miR-502-5p,
hsa-miR-520d-5p, hsa-miR-517b-3p, hsa-miR-301a-3p, hsa-miR-519c-3p, hsa-miR-302e, hsa-miR-302d-3p, hsa-miR-19b-1-5p, hsa-miR-520c-3p, hsa-miR-520a-5p, hsa-miR-130a-3p, hsa-miR-519d-3p, hsa-miR-93-3p, hsa-miR-302c-3p, hsa-miR-433-3p, hsa-miR-501-3p, hsa-miR-141-3p, hsa-miR-106b-3p, hsa-miR-372-3p, hsa-miR-373-3p, hsa-miR-520h, hsa-miR-520d-3p, hsa-miR-520b-3p, hsa-miR-519b-3p, hsa-miR-302a-3p, hsa-miR-3144-3p,
hsa-miR-4263
